# hereditary spastic paraplegia 63

Organism: Danio rerio
Source: Alliance of Genome Resources disease annotations
Evidence codes: IEA electronic annotation

A hereditary spastic paraplegia that has material basis in mutation in the AMPD2 gene on chromosome 1p13.

Associated genes (2):
- ampd2a (adenosine monophosphate deaminase 2a): implicated via orthology, IEA based on AMPD2 (Hsa)
- ampd2b (adenosine monophosphate deaminase 2b): implicated via orthology, IEA based on AMPD2 (Hsa)

Identifier: DOID:0110814
Synonyms: autosomal recessive spastic paraplegia 63; spastic paraplegia 63; SPG63
Parent terms: is a autosomal recessive disease; is a hereditary spastic paraplegia
